# bronchial disease

Organism: Homo sapiens
Source: Harmonizome dataset DISEASES Text-mining Gene-Disease Association Evidence Scores
Set type: disease
Association: gene-disease associations from automated text-mining of biomedical literature
Measurement: association by text-mining

A lower respiratory tract disease that affects the airways leading into the lungs, which is caused due to inflammation of the bronchi and bronchioles, infection, or blockage. (Human Disease Ontology, DOID_1176)

Genes (1316):
RNASE3, MS4A2, IL5, CD4, IL13, ADRB2, IL4, STAT6, FLNC, ADAM33, EPX, TSLP, PDE4A, CCL11, CCR3, CSF2, TAC1, ALOX5, LTC4S, NR3C1, MUC5B, ORMDL3, GATA3, ICAM1, PTGDS,
TNF, CD79A, PCLAF, IL4R, CYSLTR1, CYSLTR2, PTGDR2, CXCL8, ALB, CCL17, NPS, KNG1, TGFB1, IL1B, NEUROD1, TACR2, FOXP3, RNASE2, TBX21, SCGB1A1, MPO, CHIA, HRH1, TLR4, CCL13,
NPSR1, ELANE, IL9, CLCA1, VCAM1, POMC, FLG, C5AR1, IL33R, CCL24, CXCL10, PHF11, CCL22, MMP9, DPP10, CCL2, GSDMB, CRP, TSPO, ITGA4, FCER2, FN1, TLR2, ITGAM, CCL5,
ATP12A, ATP4A, CD86, TACR1, LTB4R, CMA1, PTGDR, IL10, HRH4, CFTR, CCL26, TBXA2R, CCL3, VIP, GSTM1, TLR3, HDAC2, MED28, FCER1A, ACE, TIMP1, CRLF2, GSTP1, NGF, PDC,
CCR8, MYLK, NELFCD, IL17A, GSTA1, TLR9, F2RL1, CD69, IL33, CXCR2, IL18R1, CCR5, IL6, CTLA4, SYK, ADAM8, EDN1, TRPV1, CD80, GSTA2, GSTA3, GSTA4, LEP, JUN, SCGB3A2,
CD276, ADCY2, TLR7, PTGS2, PTPRN2, PDE4D, SERPINA1, PDCL, TRPA1, TPT1, IL2RA, GSTT4, GSTT1, SELL, CCL7, SOD2, IL5RA, SIGLEC8, IL16, NFKBIA, CLNK, CHI3L1, MME, CD40, NOS2,
PTGS1, ITK, CXCL1, SLC5A8, CAT, PLA2G1B, ALOX5AP, SELE, CXCR3, TNFSF4, TNC, MINDY3, MYD88, CALCA, HNMT, CCL20, ADH5, YBX2, GPX1, HBA2, TIMD4, SFTPD, ZPBP2, F2, GPX4,
C3AR1, SPINK5, IL2, CPA3, CXCR1, GPX5, PFN4, IL18, PPARG, STAT1, IL17RB, SLPI, GLCCI1, LAG3, ALOX15, BDNF, LTF, LARS1, PFN1, DECR1, GSDMA, IL3, CD1D, PFN2, MMP12,
HLA-C, MAPK8, BGLAP, DERL1, LTA4H, CCR1, RETNLB, LYZ, STAT3, SELP, TLR10, CCL1, CCL8, NOD1, CHRM3, MAPK14, CCR2, CD19, INS, AGFG2, MMP2, MBTPS1, PEF1, ZNF12, IDO1,
IFNG, ARG1, CPA4, AKT1, CTSG, CXCL5, CD40LG, TPM1, LTA, BTNL2, IL13RA1, ITGAL, TLR6, PSMC6, DENND1B, MMP1, SOCS3, CHIT1, HDAC9, PCDH1, PTAFR, PDE4B, CILK1, SRC, NPEPPS,
EGFR, CSN1S1, CD68, PPP1R12A, RPS6KA5, TLR1, ARRB2, CXCL9, HLA-G, MARCKS, NOS1, CARD17P, CCL4, SELPLG, MGAM, FOS, LYN, CD63, CREB1, HMOX1, PGF, VCAN, ANXA5, CXCL2, BTK,
LOX, HSF4, CD34, ORM1, CCR7, MUC2, IL17RC, TFF2, GPR35, SMAD2, PER1, IL1A, IL7R, CHRM2, IRF1, TNFRSF1A, FBXO8, TCHH, PLA2G4A, ADA, PDCD1LG2, CRHR1, MPIG6B, HPGDS, CD44,
MIF, ALPL, ITLN2, ALPG, ALPP, IL1RN, HLA-DPB1, GPR68, PDZD11, SPDEF, IL17F, PPCS, LTB4R2, MAPK3, SPRR2B, LAP3, NCF4, NFAT5, GC, DNAI1, WAPL, JAK2, HRH2, SOCS5, MEFV,
AHR, NPPA, IFNA1, HDC, HSH2D, VDR, SETDB2, ADORA3, CASP3, ACTG1, CKLF, IRAK3, NOS3, HMGB1, GGACT, WASHC2C, MRC1, PRTN3, IL2RB, KLK1, TNFRSF1B, IGHE, PPP1R14A, SERPINE1, FKBP5,
TBXAS1, TNFRSF18, ITGA2, ACTB, PLA2G10, HP, VEGFA, LY96, CCR6, ADORA1, PPBP, PTGER4, FGF2, FOXA2, NTF3, HPR, GRP, COL6A5, EPHX1, RORA, NPW, CISH, HLA-DRB1, ADAT3, ARG2,
AREG, EDNRA, DCN, PTGER3, STAT4, NDUFS4, PER2, KCNMA1, OR10T2, ARRB1, FPR2, IL9R, PIK3CG, TLR8, RETN, HHAT, ORAI1, GUSB, PRRC2A, CCL18, KAT8, HTRA3, ADRB1, SLC26A4, OR4F29,
PDE7A, HLA-DQB3, NADK, DNAH11, CLC, LAT, PPIG, NOD2, PTGES, CDIP1, PF4, CYP3A4, NR1I2, CD83, ZNF71, TPSD1, RENBP, PTGER2, HLA-DQA1, BGN, IL31, IKBKB, ITGB2, CDH1, HBEGF,
SMAD7, PIK3CD, CALM3, DNASE1, CALM2, S100A8, CALM1, OXER1, PRSS30P, STIM1, EBI3, LGALS14, KIDINS220, MGST1, IL19, JAK1, CX3CR1, CXCL11, CAMP, RAD50, MUC7, RIGI, FOXJ1, DNAH8, IRF3,
COL26A1, HSPD1, ADO, ALK, CRH, CCN2, CYP1A2, CX3CL1, SMAD3, CD38, MLX, TACR3, IGF1, ICOSLG, CADM1, TRPM8, LRRC32, CTSS, CD48, BCHE, MMP8, ANXA1, TGFB2, IRAK2, OR2AG1,
CP, PLG, PIK3CB, IFNGR1, RELA, TMEM45A, ATAD3A, APPL1, ANGPT1, FAM13A, NLRP3, LGALS3, TLR5, MGST2, CD1C, GFRA4, LGALS9, KITLG, AQP5, ANK1, PI3, KCNN4, EHF, NGFR, TXN,
KAT5, NCBP1, EED, IRF4, MUC1, GPANK1, POSTN, PKDCC, CHRM1, MBL2, AGR2, PTGER1, SPP1, PARP1, IPO13, HLA-DRB4, KSR1, RASGRP4, HSPA4, GNLY, YY1, DPT, PLPP6, MAD2L2, SMTNL1,
LPO, SLC25A20, SART1, CYP2R1, TOLLIP, CDC42EP5, IGLV2-14, INTS11, EGR1, TNFRSF14, CAV1, TRPC1, ORMDL2, PPARGC1B, TF, TSC22D3, BATF, TRPV4, PDE5A, MUCL3, CDHR3, UBQLN4, CACNG6, FAM181A, ANKEF1,
SMAP2, VIPR1, PC, NTF4, HLA-DQA2, IARS1, TIMP2, FASLG, OR10K2, SFTPC, SLC35E2B, HLA-A, JAK3, TAGLN, HAND1, ADORA2B, ITGAE, REXO1L1P, OCLN, PLA2G2A, PRSS21, FYN, ADORA2A, ODAD4, BPIFB1,
RAP1GAP2, GLRA4, CCDC69, SKIDA1, SLC22A15, ZSCAN31, GZMB, CDC42EP2, ADGRA1, HLA-DRB5, SFTPA1, ACP3, PPP1R12B, S100A9, ELP2, FFAR2, FBXW2, PCNA, PPARA, PSMD3, MMP14, GGTLC2, IRF7, OSTC, INPP4A,
ALOX12, GSR, ZFP30, CD209, A2M, AIRE, AADACL3, ANKRD42, NPR1, ACSL3, RLN3, DCBLD2, SIGLEC14, SCP2, NMUR1, ACHE, PNMT, SERPINB2, TRPC7, INPP5D, GGT5, GSTO2, CXCL12, GAPDH, PLA2G7,
CPN1, ORMDL1, PLAU, FXYD5, GZMA, CD9, C1orf167, SPHK1, OR52J3, NFATC2, NMUR2, RAC3, UBE3C, FPR1, CCL27, BTLA, IFNGR2, LCN1, BDKRB2, NTS, RAC1, CACNA1G, EPRS1, LBP, IFNL2,
ADAMTS12, S1PR2, PNOC, PER3, DNAH5, IL1R1, IGHG1, C3, GGT1, PIGR, MAGEC3, GUCY2C, F3, AGER, SIGIRR, ARHGEF16, P2RY6, FLNA, PTGIR, BAX, LOXL1, ICAM3, ARPP21, FGFBP2, NAAA,
TNFSF10, FCGR2B, LCK, SERPINB1, RAC2, MMP25, CDH26, CCL15, FOXA3, TLE4, THBD, POLK, ADAM17, PM20D1, EIF2AK3, EPHA4, CCND1, CTNNA3, KCNE4, GPR65, PRF1, LST1, CSF2RA, NR1D2, NPY,
HMOX2, SFTPA2, ZHX2, ZBTB32, PIK3C2A, NDUFS7, SERPINA2, IFNL1, RFNG, LELP1, POM121L2, HLA-DMA, NIBAN1, RAG2, ZFPM1, CNKSR3, P2RY12, MYH11, SFTPB, REN, CFP, AVP, CASP8, TES, CYP2D7,
PLCB1, CHRNA4, CORT, IL1R2, PYHIN1, IL27RA, SLCO2B1, IKZF3, ADSS2, ANG, HLA-DQB1, ACTA1, CTSB, USP38, HAS2, STAC3, FKBP4, CYP2D6, ERO1B, NFE2L2, F9, HBA1, RXFP4, SHE, CD27,
AKR1B1, CTSC, IGLV2-8, HIF1A, CRTAM, COMMD10, MGST3, NDUFB9, GOT2, RNASEH2A, MAP2K1, MMP7, TYK2, LATS2, TNS1, HDAC1, FCGRT, ADCY9, IL22, IL12B, MGP, DUOX1, TRIM26, FCER1G, MUC4,
CPTP, TJP1, PXYLP1, WDR46, NCAM1, TRIM37, BANF1, TOB1, SPRY1, MMP3, BEST2, GSTM2, RGS5, PDE4C, HRH3, TFF3, SERPINE2, GCAT, LILRB4, PTER, MAPK1, SPHK2, LUM, CXCR4, TPST1,
FGF10, ALDH2, DTD1, KLKB1, GCG, PRG3, SP6, KEAP1, ARL6IP5, FGD1, XCL1, PRKCA, DUOX2, C5, CYP24A1, SST, KLRB1, ITLN1, ATF6B, RXFP3, LTB, DEXI, SHF, EXOSC1, MED8,
WASF3, ATPAF1, C4A, APOA1, TTC6, SEMA4A, CDIPT, GUCA2B, TNFSF13B, LRBA, CTNNAL1, PI15, CLCN6, PPIA, CYP2C9, MS4A3, CST4, HYAL1, FABP9, OXR1, FANK1, TTR, SNRPD1, USF2, FGF1,
MED18, OXGR1, IL7, NUDT3, NDUFS2, PAF1, DHRS2, AOAH, RPIA, GOT1, ADRA1D, MAPK9, CYP2E1, DPP8, SMARCA2, CCL4L2, HNRNPA0, IGHG2, CLTA, ENPP2, CCR4, SLC75A1, NCEH1, CCL4L1, PRMT2,
YME1L1, P2RY2, AK7, MED6, PLCH2, SEBOX, NAT2, MMP23B, SH3BP5, DUOXA1, LRFN1, PLAT, TEF, TMEM11, CYP1A1, CREBBP, TRAF6, VAMP7, IFNA5, HBE1, CSN3, TM6SF1, SSH1, H4C3, H4C2,
H4C1, H4C6, H4C5, H4C4, H4C12, H4C11, H4C9, H4C8, SFSWAP, H4C15, GGT2P, H4C14, SLC26A9, FLAD1, CLPS, H4C13, H4C16, PTPRD, CXCL6, AICDA, CCL19, SPI1, S1PR1, MID1, MED22,
GCLC, ASCL3, SPATS2L, CTRL, FCGR1BP, SRR, TGM2, CNR1, PDGFRA, SFTA3, POFUT1, STAG2, CLEC6A, PLA2G2D, SRF, SYNPO2, LRFN2, MIR187, GNAS, DNAI2, AMY2A, TPSG1, ICAM2, LEPR, TFRC,
SLC25A18, DPP4, DOCK11, NKX1-1, DNAAF2, CLCN3, ADRA1B, DEFB4A, CSTA, CCN4, IL12RB1, HRAS, ELP5, RHO, ZNF101, PDGFB, GPR17, NOTCH1, BPI, RGS2, IKBKE, LY86, PIDD1, OSM, CR1,
SIK1, CLDN1, REL, TRPC5, NPAS3, EDNRB, SLC22A3, SARS1, PROC, COL1A2, PTPA, NFKBIB, B4GALNT2, SULT2A1, AMD1, VPS25, CDSN, EOMES, TBC1D23, TP63, THEM4, SCARF1, GATA2, IRAK4, CYFIP2,
FTL, ADH1B, CLDN7, RAG1, PRKD1, ACAA1, ADCYAP1R1, RORC, SCIN, RCBTB1, EPCAM, KLK7, CASS4, FILIP1, ATRN, HSD11B2, AURKAIP1, SEC14L3, PLXND1, MYO5C, KCNS3, LCP2, TNFRSF21, TNFRSF25, PRAMEF10,
PTPN11, CXCR5, NDFIP2, RBP7, CFL1, PGRMC1, LPAR2, CYP2C19, CCL14, DNAH9, SELENOS, CCL21, TXK, ETFA, GNAQ, ESPN, POMP, IGFBP3, TGFBR1, MMD, FLT1, SLC30A4, HTR4, DPEP1, IFNB1,
SPG7, TNFSF8, ENO1, IL22RA1, COL22A1, RGS7BP, LCN2, TP53, SCARB2, SPMIP6, PLAUR, LALBA, GAN, TMPRSS11D, SPRED1, FST, ELF5, ADM, NDUFA5, PTBP3, ADAM2, RING1, RND1, TNFSF13, DYNLRB2,
DNAH1, DNALI1, SPAG17, RSPH1, RSPH9, OR2H2, CAPS, CCDC40, DEFB104B, ATP5PF, CCDC39, PSG6, REG3G, SPEF2, OR13H1, RSPH4A, TAC4, VIPR2, STAB2, RIN2, SPAG16, ST3GAL4, LILRB1, KPNB1, SLC25A29,
PPP3R1, AGAP2, KCNRG, IMPACT, SYNE2, BRI3, IL31RA, FAT3, WDFY2, TRIM39, MFNG, RALGAPA1, SPAG6, TNPO1, IGHV3-9, PELI1, SNF8, NDST1, DDX39B, GZMK, EARS2, A1BG, YTHDC1, NHS, VCX,
RGMA, SIAE, PRAMEF12, SCNN1B, PTPRE, CPB2, VCX2, CYP2S1, USB1, KPNA4, TLE5, HGS, GIMAP4, VCX3B, SERPINB11, CDAN1, P3H2, VCX3A, HSP90AB1, STYX, CHRFAM7A, LCMT2, SLC5A5, SCGB3A1, ARMC10,
MLKL, ABR, CYP2F1, FMN1, ARAP2, ATP6AP1, IFI6, CDON, MAS1, KPNA3, FCAR, CHIC2, TNFSF12, GGA1, NUP62, SAA2, RARRES1, G3BP1, RHOA, RPGR, STT3A, PLA2G4C, MPLKIP, HAND2, PKD2,
SLC7A1, COPB1, BLOC1S4, IFT88, NVL, TARS1, RIPK2, IL10RA, RFX1, CHML, BATF3, TRIM46, KRT18, DACT3, LMTK2, MCM8, CORO1A, HIVEP2, GGA3, CLPB, FCN2, BLVRA, SAA1, PKD1, CYGB,
OFD1, DCLK3, DUOXA2, MST1, GET4, MOCS2, PGAP3, BBS9, CLPP, C11orf40, CBLIF, MARK1, PDXP, NFIL3, SHKBP1, CTCFL, ST3GAL3, GARS1, LFNG, TNFRSF13B, CYP26B1, RNF19B, OR10K1, STPG1, POU2F1,
BHLHE22, NFKBIL1, ICAM4, SPATA21, DOCK8, ESD, UNC119, CD59, PTPRC, SNX9, SERPINC1, CD248, NOX3, SH2D1A, CLEC4M, TUB, RER1, ANO1, F8, PDE7B, PLAGL2, PLAC1, SLC11A1, FTH1, SDC1,
PLEKHN1, SCNN1D, DOCK1, CPM, ACE2, BLOC1S6, SLC25A3, FBLN5, GNS, PFDN4, PARP14, TFF1, BIN3, CLEC7A, PGM1, IFITM3, UBA52, LRPAP1, TENT4A, CD226, BMP8B, DLL4, EVC2, KCNIP4, SLC7A7,
CEACAM8, MAPK8IP3, LACTB, SLC6A6, CCDC27, CMKLR1, SERPINA4, MIR21, CDKN1C, CPEB1, ADIPOR1, ZFYVE9, TAS2R14, DNAJC5, CFI, CPE, DPF2, COX5A, DNMT3B, DEGS1, KCNK15, TRPC3, TRPV2, HYAL2, CYLD,
DEFA1B, DEFA1, RPS6KB1, FBXO17, ETS1, MED14, FER, CTH, TNFSF9, ITGAD, PDE1C, C1QBP, PRDX1, TNFRSF13C, PTGFR, USO1
